# immune system disorder

Organism: Homo sapiens
Source: GenCC gene-disease validity submissions

Genes (2):
- IL10 (interleukin 10): strong (autosomal recessive, PanelApp Australia) PMID:19890111 PMID:20951137
- TOM1 (target of myb1 membrane trafficking protein): limited (autosomal dominant, Ambry Genetics)

Identifier: MONDO:0005046
